Organism: Mus musculus
Source: miEAA, NPInter mature

microRNAs (6):
mmu-miR-381-3p, mmu-miR-500-3p, mmu-miR-501-3p, mmu-miR-539-3p, mmu-miR-682, mmu-miR-802-5p

microRNA set: NONMMUG019282
